Organism: Mus musculus
Source: Gene Ontology annotations
Aspect: biological process
Evidence codes: IBA biological aspect of ancestor; IDA direct assay; IEA electronic annotation; IMP mutant phenotype; ISA sequence alignment; ISO sequence orthology; ISS sequence or structural similarity

Genes annotated directly (19):
- Ercc5: acts upstream of or within, IMP (occurs in fibroblast) PMID:10022922 | involved in, IEA; ISS; IBA; ISO
- Rad51d (RAD51 paralog D): acts upstream of or within, IMP (occurs in fibroblast) PMID:19327148
- Dclre1a: acts upstream of or within, IMP PMID:10848582
- Rpa3 (replication protein A3): involved in, IBA; IEA; ISO
- Poll (polymerase (DNA directed), lambda): involved in, IEA; ISO; ISS PMID:10982892
- Xpa (xeroderma pigmentosum, complementation group A): acts upstream of or within, IMP PMID:11950998; IMP PMID:12509265 | involved in, IEA; ISO
- Xpc (xeroderma pigmentosum, complementation group C): acts upstream of or within, IDA PMID:12815074; IMP PMID:17049932; IMP (occurs in heart) PMID:19615386; IMP (occurs in lung) PMID:19615386; 3 more | involved in, IDA PMID:19644500; IMP PMID:19644500; IDA PMID:22431748; IEA; 2 more
- Rpa1 (replication protein A1): involved in, ISS; IBA; IEA; ISO
- Ogg1 (8-oxoguanine DNA-glycosylase 1): acts upstream of or within, ISO PMID:19506022 | involved in, IEA
- Ercc4: acts upstream of or within, ISO PMID:10644440 | involved in, ISS; ISO
- Ercc2: acts upstream of or within, IMP PMID:11950998; IMP (occurs in skin) PMID:9651581; ISO | involved in, IEA; IBA; ISO
- Rpa2 (replication protein A2): involved in, ISS; IBA; IEA; ISO
- Mnat1 (menage a trois 1): involved in, IEA
- Cetn2 (centrin 2): involved in, IBA; IEA; ISO
- Dclre1b: acts upstream of or within, ISA PMID:10848582
- Fancc (Fanconi anemia, complementation group C): acts upstream of or within, IMP PMID:8704201 | involved in, IBA
- Gtf2h5 (general transcription factor IIH, polypeptide 5): acts upstream of or within, IMP (occurs in fibroblast) PMID:23637614; ISO | involved in, IEA
- Nthl1 (nth (endonuclease III)-like 1 (E.coli)): involved in, IDA PMID:9743625; IBA; IEA; ISO
- Ercc1: acts upstream of or within, IMP (occurs in fibroblast) PMID:8275084; ISO; ISO PMID:3290851 | involved in, ISS; IBA; IEA; ISO

Genes annotated directly: involved in, IEA; ISO (7):
Brca2, Commd1, Ercc3, Rad23a, Rad23b, Sirt1, Slx4

Genes annotated directly: involved in, IEA; IBA (4):
Gtf2h3, Gtf2h4, Gtf2h1, Gtf2h2

Genes annotated directly: involved in, IBA (4):
Brip1, Bivm, Hus1b, Hus1

Genes annotated directly: involved in, ISS; IEA; ISO (4):
Ddb2, Fan1, Kat5, Trp53

Further genes annotated to more specific terms (15):
- Elof1 (ELF1 homolog, elongation factor 1)
- Ercc6
- Ercc8
- Hmgn1 (high mobility group nucleosomal binding domain 1)
- Lig4 (ligase IV, DNA, ATP-dependent)
- Pold1 (polymerase (DNA directed), delta 1, catalytic subunit)
- Pold3 (polymerase (DNA-directed), delta 3, accessory subunit)
- Pole (polymerase (DNA directed), epsilon)
- Polk (polymerase (DNA directed), kappa)
- Polr2i (polymerase (RNA) II (DNA directed) polypeptide I)
- Rbx1 (ring-box 1)
- Usp7 (ubiquitin specific peptidase 7)
- Uvssa (UV stimulated scaffold protein A)
- Whr1
- Xab2 (XPA binding protein 2)

GO term: nucleotide-excision repair
A DNA repair process in which a small region of the strand surrounding the damage is removed from the DNA helix as an oligonucleotide. The small gap left in the DNA helix is filled in by the sequential action of DNA polymerase and DNA ligase. Nucleotide excision repair recognizes a wide range of substrates, including damage caused by UV irradiation (pyrimidine dimers and 6-4 photoproducts) and chemicals (intrastrand cross-links and bulky adducts).
Identifier: GO:0006289
Synonyms: NER; pyrimidine-dimer repair, DNA damage excision
Parent terms: is a DNA repair
Child terms with annotated genes: nucleotide-excision repair, DNA damage recognition (1); pyrimidine dimer repair by nucleotide-excision repair (4); transcription-coupled nucleotide-excision repair (13); nucleotide-excision repair, preincision complex assembly (1); nucleotide-excision repair, DNA gap filling (5); nucleotide-excision repair involved in interstrand cross-link repair (2)
